# ADP-specific glucokinase activity

Organism: Drosophila melanogaster
Source: Gene Ontology annotations
Aspect: molecular function
Evidence codes: IBA biological aspect of ancestor; IEA electronic annotation; ISS sequence or structural similarity

Catalysis of the reaction: ADP + D-glucose = AMP + D-glucose 6-phosphate.

Genes annotated directly (1):
- CG6650 (uncharacterized protein): enables, ISS; IBA; IEA

Identifier: GO:0043843
Parent terms: is a kinase activity; is a phosphotransferase activity, alcohol group as acceptor
